# tumor-necrosis-factor-alpha

Organism: Homo sapiens
Source: Harmonizome dataset Phosphosite Textmining Biological Term Annotations
Set type: biological term
Association: protein-biological term associations by occurrence of biological term in abstracts of publications describing phosphosite on protein
Measurement: association by text-mining

Tumor necrosis factor (TNF, cachexin or cachectin formerly known as tumor necrosis factor-alpha or TNF-α) is a cytokine involved in systemic inflammation and is a member of a group of cytokines that stimulate the acute phase reaction. It is produced chiefly by activated macrophages, although it can be produced by other cell types as well. (Experimental Factor Ontology, EFO_0003271)

Genes (215):
PPARG, GYS1, RYR2, CTNNB1, MARCKS, MAPKAPK3, PDPK1, PSEN1, EIF4G1, LCP1, PEA15, BCL2, IRF7, PIAS1, STAT5A, PXN, MAP3K5, MAP2K2, EZR, WWOX, RGS7, GLO1, CAMK2A, CDC25C, SOCS3,
PTK2, MMP14, MAP2K4, HNRNPD, JAK1, RPS6KB1, IRF5, RB1, CYLD, MAP3K3, EEF2, MAPK8, CHEK1, IKBKG, PPM1G, THEMIS2, ZFP36, EGFR, RPS6KA4, RPS6KA1, EP300, AKT1, DAZAP1, DDX5, LEPR,
IRAK1, FOXO3, ADAM17, IRAK1BP1, SRC, DOK1, SLITRK1, BANP, ATM, PRKAA1, ICAM1, NFKB1, PPP1R12A, GSK3A, JAK2, H3C1, ATF2, RPLP2, RPS6KA3, ACACA, BMX, RDX, NOS3, NCF1, CDK1,
KDR, GJA1, MCL1, BCL10, TP63, PRKCD, ARHGEF2, SP1, IKBKB, THRAP3, FOXO1, MEP1B, ALOX5, STAT3, TRAF1, MYL12B, CAV1, USP7, S100A9, FADD, MAP3K7, CASP9, TRAF2, MAP2K1, EIF2S1,
TP53, PRKCZ, MYC, PRKD1, ITGB3, ULK1, FBXL2, FOXA2, KIT, HNRNPA1, CARD9, ATF1, STMN1, JUN, TIRAP, HSPB6, VIM, WASL, SRSF10, EEF2K, HNRNPA0, MAPKAPK2, TNFRSF1A, TAB2, ATP5PD,
APBB2, MAPK7, DAB2IP, SPHK1, MKNK1, MAPK3, SIVA1, RELA, SIRPA, TSC1, CFLAR, NFKBIA, MAPK14, ZBTB16, CARD11, NFKB2, RELB, MAP3K14, PTPN11, H3-3A, HSPB1, BAD, IRF3, RBM4, NR3C1,
MAPK1, CDK5, CREB1, TAX1BP1, RIPK3, DAXX, TNFRSF1B, MAP3K8, REL, BCL2L1, FOXO4, PAK1, MAPK9, RPS6KA5, PRKG1, EIF4EBP1, NKX3-1, STAT5B, DAPK1, CHEK2, POLR2A, RASSF1, RPS6, HMGB1, IP6K2,
MTOR, PAK3, COL17A1, IRS1, PPM1B, H2BC15, PLN, RAF1, CHUK, CASP2, MSN, H3-3B, DAPK2, AKT2, BLVRA, RIOK2, TAB1, PRKRA, SLC12A1, AKT3, NFKBIB, NFE2L2, CCND1, TSC2, PLA2G4A,
IKBKE, NUAK1, SFPQ, CEBPB, PTK2B, FOXP3, GSK3B, EZH2, TAB3, RPLP1, LRP6, STAT1, MAP2K3, TNFAIP1, MLKL
